Organism: Homo sapiens
Source: Harmonizome dataset GeneRIF Biological Term Annotations
Set type: biological term
Association: gene-biological term associations from literature-supported statements describing functions of genes
Measurement: association by literature curation

Genes (19):
AGT, C1QC, C3, C3AR1, C4A, C5, C5AR1, C5AR2, CFB, CFP, CTNNB1, CXCL12, GZMB, IFNA1, JUN, LDLR, NFE2L2, PCSK9, TLR4

Gene set: c3a
